Organism: Homo sapiens
Source: DisGeNET, all sources
Class: Disease or Syndrome

Score below 0.1, mostly text-mined (47):
REN, NR3C2, LGALS3, ST2, TTR, ALDH2, CRP, ALB, ANG, ARSL, ATP5F1A, AVP, BCHE, CYP3A4, DBP, ACE, EDN1, GCG, GLP1R, CFH, NRG1, HIF1A, IGFBP7, IL1A, IL1B,
IL16, LEP, LEPR, MME, OPRD1, ORM1, PENK, PLG, TSPAN31, SI, TTN, LAP, FGF23, APOL1, PDE5A, MGAM, ANKS1A, SIRT3, NANS, EHMT1, COL18A1, ZGLP1

Disease: Heart failure with normal ejection fraction
UMLS: C2960127
